Organism: Mus musculus
Source: Mouse Genome Informatics, Mammalian Phenotype annotations of single-gene genotypes

Genes whose perturbation gives this phenotype (5):
- Spaca6 (sperm acrosome associated 6): Spaca6<em2Osb>/Spaca6<em2Osb> PMID:32393636
- Fer1l5 (fer-1 like family member 5): Fer1l5<tm1Osb>/Fer1l5<tm1Osb> PMID:36696506
- Sofu1 (sperm-oocyte fusion factor 1): Llcfc1<em2Osb>/Llcfc1<em2Osb> PMID:32393636
- Frey1 (Frey regulator of sperm-oocyte fusion 1): Frey1<tm1.1(KOMP)Vlcg>/Frey1<tm1.1(KOMP)Vlcg> PMID:35960805; Frey1<em1Osb>/Frey1<em1Osb> PMID:36787362
- Tmem95 (transmembrane protein 95): Tmem95<em1Osb>/Tmem95<em1Osb> PMID:32393636; Tmem95<em1Beal>/Tmem95<em1Beal> PMID:32484434; Tmem95<em1Nino>/Tmem95<em1Nino> PMID:34982145

Phenotype: failure of sperm-egg fusion
failure to initiate and/or complete the binding and fusion of a sperm with the plasma membrane of the oocyte during the process of fertilization
Identifier: MP:0031010
Synonyms: failure of sperm to egg plasma membrane fusion; failure of sperm-oocyte fusion
Parent terms: is a impaired fertilization; is a abnormal sperm-egg fusion
